Organism: Homo sapiens
Source: Harmonizome dataset Reactome Pathways 2014
Set type: pathway

Genes (221):
IL3, CALM1, GNG4, MGLL, PRKCQ, VAV1, GP5, RAP1B, SHC1, RAPGEF3, THPO, F2R, DGKK, P2RY1, GNG10, APP, PTK2, FCER1G, MAPK14, TGFB3, TUBA4A, GAS6, TBXA2R, SELP, FGA,
IL5RA, TLN1, P2RY12, GNAI1, SERPINE1, ITPR1, TRPC3, GNA11, GNG5, GAB2, GNGT2, STXBP3, TTN, ACTN1, ALB, FGB, RASGRP2, GNG12, APOA1, TGFB2, F8, RAC1, GNG13, TIMP1, F5,
MAPK3, DGKQ, RHOA, DGKZ, ITPR2, DAGLB, PIK3CG, VEGFB, PROS1, CD36, SOS1, DGKH, ACTN2, HABP4, GNAI2, WDR1, HRG, VEGFD, PRKCD, GNB3, GNB5, PF4, RAC2, GNAQ, ITGB3,
GP1BB, ACTN4, KNG1, CFD, ARRB2, LCK, PRKCE, F2, POTEKP, DGKA, SCG3, SERPINF2, VAV3, GP9, PDPK1, SERPING1, THBS1, CSF2RB, LAMP2, GNG11, GNA15, CAP1, ITPR3, SPARC, PLEK,
PRKCZ, VEGFA, IGF2, JAK2, FLNA, PFN1, CD63, SERPINA1, LEFTY2, GNA13, PLA2G4A, RHOB, RAF1, DGKE, PIK3CA, PDGFA, SRGN, ITGA2B, CSK, PLCG2, LYN, IL2RA, ALDOA, PIK3CD, AKT3,
GP1BA, PRKCH, GNA14, TRPC6, RASGRP1, APBB1IP, ADRA2B, SOD1, PIK3R1, TRPC7, GNG3, HGF, PRKCG, BCAR1, VCL, MAPK1, ABCC4, GNAI3, IL2RG, PRKCB, TGFB1, PIK3R6, GNG7, F2RL3, GNGT1,
MMRN1, PPBP, ARRB1, CALU, DAGLA, JAK1, VAV2, EGF, AKT2, GNA12, GP6, GNAT3, IL5, VWF, ADRA2C, RAP1A, GRB2, A2M, SRC, DGKG, GNG2, PDGFB, STX4, F13A1, AKT1,
CDC42, PPIA, TF, CD9, LAT, JAK3, CRK, ADRA2A, F2RL2, MPL, PECAM1, PIK3R5, PLG, GNB4, IL2RB, SYK, PRKCA, PTPN1, HSPA5, VEGFC, DGKB, PIK3R3, FYN, PIK3CB, FGG,
IL3RA, PSAP, IGF1, CLU, GNB2, YWHAZ, CSF2, BRPF3, CFL1, FN1, DGKD, GNG8, RAPGEF4, LCP2, TMSB4X, RHOG, IL2, PIK3R2, DGKI, GNB1, CSF2RA

Set: Platelet activation, signaling and aggregation
Link: http://www.reactome.org/PathwayBrowser/#/R-HSA-76002
